Organism: Mus musculus
Source: MSigDB 2026.2.Mm, Mammalian Phenotype Ontology

Members (8):
- Fshr (follicle stimulating hormone receptor)
- Ghr (growth hormone receptor)
- Inhba (inhibin beta-A)
- Alk (anaplastic lymphoma kinase)
- Fhl5 (four and a half LIM domains 5)
- Ccdc157 (coiled-coil domain containing 157)
- Akap12 (A kinase anchor protein 12)
- Acvr2a (activin receptor IIA)

Gene list: MP_DELAYED_MALE_FERTILITY
ability of a male organism to produce live offspring occurring at a later than expected age
Exact source: MP:0008975
